# LINC00345

Organism: Homo sapiens
Source: Enrichr library lncHUB lncRNA Co-Expression
Set type: genes whose expression correlates most with the named gene across public RNA-seq samples
Resource: https://amp.pharm.mssm.edu/lnchub/

Genes (100):
ZMAT3, ARL2, TRIM63, KCTD2, DCAKD, CUEDC2, HDAC5, PDK2, HIRIP3, IP6K1, EDA2R, AGPAT1, PNMA6A, MIEF2, DHRS12, INCA1, SNTA1, DEXI, LNP1, PCDHGC3, RCBTB2, PEX12, CHMP6, LURAP1, CDIP1,
C16orf86, PFKM, RILPL1, PCDHGA8, PHYHIPL, PCDHGA1, R3HCC1, CTSF, NAGLU, MED9, FLYWCH1, STX8, BBS2, C11orf68, GATB, STOML1, C3orf18, MORN4, SIRT3, ZBTB47, DNAJC18, VEGFB, HSD11B1L, AFG1L, TECPR2,
C9orf50, VPS4A, SLC12A4, SMPD1, TMEM169, GRK4, COG8, PTDSS2, DEAF1, SLC25A11, TK2, SPAG7, EPM2A, GHDC, INPP5K, ZNF843, AKIP1, PPT2, KCNIP3, RRAGD, VPS11, FAM229B, HABP4, ZHX3, LYRM9,
CYB5D2, ESD, SAMD14, TAB1, PCDHGB4, PLPP7, GSDME, UCK1, GNL1, ARL2-SNX15, NICN1, COQ10A, KAT5, APBB1, SLC41A3, SOX6, ATP6V0A1, B4GAT1, PCDHGB7, SERP2, CDS2, GTF2F1, VAT1, HACL2, TTLL1
